GO term: cortical cytoskeleton organization
Species: Dictyostelium discoideum
Database: Gene Ontology annotations
Description: A process that is carried out at the cellular level which results in the assembly, arrangement of constituent parts, or disassembly of cytoskeletal structures in the cell cortex, i.e. just beneath the plasma membrane.
Identifier: GO:0030865
Synonyms: cortical cytoskeleton organisation
Parent terms: is a cytoskeleton organization
Child terms with annotated genes: cortical actin cytoskeleton organization (33)
Aspect: biological process
Evidence codes: IBA biological aspect of ancestor; IGI genetic interaction; IMP mutant phenotype

Genes annotated directly (4):
- dscA-1 (discoidin I, A chain): involved in, IMP PMID:36165849
- fttB (hypothetical protein): acts upstream of or within, IGI with racE PMID:20951045
- racE (Rho GTPase): acts upstream of or within, IGI with fttB PMID:20951045 | involved in, IBA
- dscA-2 (discoidin I, A chain): involved in, IMP PMID:36165849

Genes annotated directly: involved in, IBA (20):
racP, rac1B, racG, racM, racO, racQ, racJ, racF1, racC, racN, rac1A, racH, racI, rac1C, racL, racA, gemA, racD, racF2, racB

Further genes annotated to more specific terms (32):
- gefB (Ras guanine nucleotide exchange factor)
- arcB (actin related protein 2/3 complex, 34 kDa subunit)
- mhcA (myosin II heavy chain)
- scrA (hypothetical protein)
- forH (actin binding protein)
- enlA (actin binding protein)
- napA (component of SCAR regulatory complex)
- gpbA (G protein b)
- limD1 (LIM-type zinc finger-containing protein)
- rasB (Ras GTPase)
- rasS (Ras GTPase)
- chcA (clathrin heavy chain)
- csaA (cell adhesion molecule)
- lvsA (BEACH domain-containing protein)
- talA (hypothetical protein)
- DDB_G0267588 (hypothetical protein)
- forG (actin binding protein)
- corB (WD-40 repeat-containing protein)
- ctxA (actin binding protein)
- rgaA (IQGAP-related protein)
- gapA (IQGAP-related protein)
- DDB_G0289033 (growth-arrest-specific protein 2 domain-containing protein)
- limF (LIM-type zinc finger-containing protein)
- forA (actin binding protein)
- arcA (actin related protein 2/3 complex, 41 kDa subunit)
- forE (actin binding protein)
- ctxB (cortexillin II)
- rab21 (Rab GTPase)
- arpC (actin related protein 3)
- forB (actin binding protein)
- myoK (class I myosin)
- limC (LIM-type zinc finger-containing protein)
